Organism: Mus musculus
Source: Gene Ontology annotations
Aspect: biological process
Evidence codes: IBA biological aspect of ancestor; IEA electronic annotation; ISO sequence orthology; ISS sequence or structural similarity

Genes annotated directly (3):
- Pold1 (polymerase (DNA directed), delta 1, catalytic subunit): involved in, ISS; IEA; ISO
- Rev1 (REV1, DNA directed polymerase): involved in, IBA
- Poldip2 (polymerase (DNA-directed), delta interacting protein 2): involved in, ISS; IBA; IEA; ISO

GO term: error-free translesion synthesis
The conversion of DNA-damage induced single-stranded gaps into large molecular weight DNA after replication by using a specialized DNA polymerase or replication complex to insert a defined nucleotide across the lesion. This process does not remove the replication-blocking lesions but does not causes an increase in the endogenous mutation level. For S. cerevisiae, RAD30 encodes DNA polymerase eta, which incorporates two adenines. When incorporated across a thymine-thymine dimer, it does not increase the endogenous mutation level.
Identifier: GO:0070987
Parent terms: is a translesion synthesis
